Organism: Homo sapiens
Source: Comparative Toxicogenomics Database

Marker or mechanism genes (4):
- PLA2G4A (phospholipase A2 group IVA): PMID 18451993
- STXBP2 (syntaxin binding protein 2): PMID 30696774
- TBXA2R (thromboxane A2 receptor): PMID 19828703, 7929844
- FERMT3 (FERM domain containing kindlin 3): PMID 18278053

Disease: Blood Platelet Disorders
Identifier: MESH:D001791
